Organism: Schizosaccharomyces pombe
Source: Gene Ontology annotations
Aspect: biological process
Evidence codes: IBA biological aspect of ancestor

Genes annotated directly (2):
- fyu1 (UTP-glucose-1-phosphate uridylyltransferase): involved in, IBA
- ugp1 (UTP-glucose-1-phosphate uridylyltransferase): involved in, IBA

Further genes annotated to more specific terms (7):
- atg1802 (phosphatidylinositol-3,5-bisphosphate binding protein Atg1802)
- atg2 (autophagy-associated protein Atg2)
- atg1803 (WD repeat-containing protein Atg1803)
- atg1801 (WD repeat-containing protein Atg1801)
- meu17 (glucan-alpha-1,4-glucosidase)
- atg3 (autophagy-associated protein Atg3)
- atg12 (autophagy-associated ubiquitin-like modifier Atg12)

GO term: glycogen metabolic process
The chemical reactions and pathways involving glycogen, a polydisperse, highly branched glucan composed of chains of D-glucose residues in alpha-(1->4) glycosidic linkage, joined together by alpha-(1->6) glycosidic linkages.
Identifier: GO:0005977
Synonyms: glycogen metabolism
Parent terms: is a energy reserve metabolic process; is a glucan metabolic process
Child terms with annotated genes: glycogen catabolic process (7)
